Organism: Homo sapiens
Source: miEAA, miRTarBase mature

microRNAs (6):
hsa-miR-106b-5p, hsa-miR-26b-5p, hsa-miR-582-5p, hsa-miR-101-3p, hsa-miR-545-5p, hsa-miR-144-3p

microRNA set: SPAG1
